Organism: Drosophila melanogaster
Source: FlyEnrichr library GO Biological Process GeneRIF
Set type: genes linked to the term through PubMed papers that mention both

Genes (22):
- 192347
- Abl (Abl tyrosine kinase)
- Ank2 (Ankyrin 2)
- Apc2 (Adenomatous polyposis coli 2)
- arm (armadillo)
- bel (belle)
- brat (brain tumor)
- cmb (combover)
- dsh (dishevelled)
- fz (frizzled)
- fz2 (frizzled 2)
- Galphao (G protein alpha subunit o)
- Mad (Mothers against dpp)
- mwh (multiple wing hairs)
- pan (pangolin)
- por (porcupine)
- Psc (Posterior sex combs)
- sgg (shaggy)
- Su(z)2 (Suppressor of zeste 2)
- wg (wingless)
- wls (wntless)
- Wnt4 (Wnt oncogene analog 4)

Gene set: canonical Wnt signaling pathway (GO:0060070)
